Organism: Mus musculus
Source: miEAA, miRWalk GO mature

microRNAs (7):
mmu-miR-541-5p, mmu-miR-149-5p, mmu-miR-425-5p, mmu-miR-24-3p, mmu-let-7b-5p, mmu-miR-181a-5p, mmu-miR-223-3p

microRNA set: GO0060996 dendritic spine development
